# Arid4b

Organism: Mus musculus
Source: miEAA, miRTarBase mature

microRNAs (16):
- mmu-miR-106a-5p
- mmu-miR-149-5p
- mmu-miR-19b-3p
- mmu-miR-20b-5p
- mmu-miR-290a-3p
- mmu-miR-30e-5p
- mmu-miR-340-5p
- mmu-miR-3470a
- mmu-miR-3572-3p
- mmu-miR-434-3p
- mmu-miR-466f-3p
- mmu-miR-466l-3p
- mmu-miR-467f
- mmu-miR-664-3p
- mmu-miR-669f-3p
- mmu-miR-758-3p
